OMIM Gene-Disease Associations
Organism: Homo sapiens
Source: Harmonizome
Disease- or phenotype-causing gene mutations for heritable human diseases or phenotypes curated from biomedical publications

HOXD10 (charcot-marie-tooth disease, foot deformity of)
ABCA3 (surfactant metabolism dysfunction, pulmonary, 3)
GABRA2, HTR2A, RCBTB1 ({alcohol dependence, susceptibility to})
TMCO1 (craniofacial dysmorphism, skeletal anomalies, and mental retardation syndrome)
NYX (night blindness, congenital stationary (complete), 1a, x-linked)
DSP (dilated cardiomyopathy with woolly hair, keratoderma, and tooth agenesis)
SOX9 (campomelic dysplasia with autosomal sex reversal)
TUKLS (tukel syndrome)
SLC45A2 ([skin/hair/eye pigmentation 5, black/nonblack hair])
TREM2 (alzheimer disease 17)
GJA5 (atrial fibrillation, familial, 11)
ECTD5 (ectodermal dysplasia 5, hair/nail type)
MPL (myelofibrosis with myeloid metaplasia, somatic)
NGF (neuropathy, hereditary sensory and autonomic, type v)
POU1F1 (pituitary hormone deficiency, combined, 1)
SDC3 ({obesity, association with})
MTRR (homocystinuria-megaloblastic anemia, cbl e type)
RAG1, RAG2 (combined cellular and humoral immune defects with granulomas)
PIK3R1 (short syndrome)
POC1B (cone-rod dystrophy 20)
NLGN4X ({asperger syndrome susceptibility, x-linked 2})
MATN3 ({osteoarthritis susceptibility 2})
NDUFB9 (?mitochondrial complex i deficiency)
MYH6 (cardiomyopathy, dilated, 1ee)
COL4A1, COL4A2 ({hemorrhage, intracerebral, susceptibility to})
PRKAR1A (pigmented nodular adrenocortical disease, primary, 1)
DPY19L2 (spermatogenic failure 9)
MRT32 (mental retardation, autosomal recessive 32)
SLC38A8 (foveal hypoplasia 2, with or without optic nerve misrouting and/or anterior segment dysgenesis)
HSCR7 ({hirschsprung disease, susceptibility to, 7})
